abnormal B cell proliferation
Mus musculus, Mouse Genome Informatics, Mammalian Phenotype annotations of single-gene genotypes

anomaly in the ability of the B cell population to undergo rapid expansion by cell division in response to stimuli

Identifier: MP:0005153
Synonyms: abnormal B lymphocyte proliferation; abnormal B-cell proliferation
Parent terms: is a abnormal cell proliferation; is a abnormal B cell activation
Child terms with annotated genes: decreased B cell proliferation (87); increased B cell proliferation (70)

Genes whose perturbation gives this phenotype (14):
- Bcl2l11 (BCL2 like 11): Bcl2l11<tm1.1Ast>/Bcl2l11<tm1.1Ast> PMID:15210829
- Btk (Bruton agammaglobulinemia tyrosine kinase): Btk<xid>/Btk<xid> PMID:805203
- Card11 (caspase recruitment domain family, member 11): Card11<tm1Litt>/Card11<tm1Litt> PMID:12867038
- Cd22 (CD22 antigen): Cd22<tm1Eac>/Cd22<tm1Eac> PMID:18354178
- Fcer2a (Fc receptor, IgE, low affinity II, alpha polypeptide): Fcer2a<tm1Putt>/Fcer2a<tm1Putt> PMID:8144922
- Gimap5 (GTPase, IMAP family member 5): Gimap5<m1Btlr>/Gimap5<m1Btlr> PMID:20190135
- Igh (immunoglobulin heavy chain complex): Igh<tm1.2Rsky>/Igh<tm1.2Rsky> PMID:17420268
- Ighm (immunoglobulin heavy constant mu): Ighm<tm1(Bcl6)Rdf>/? PMID:15894265
- Il6 (interleukin 6): Il6<tm1Poli>/Il6<tm1Poli> PMID:9284817
- Mirc30: Mirc30<tm1.2Rdf>/Mirc30<tm1.2Rdf> PMID:20060366
- Polm (polymerase (DNA directed), mu): Polm<tm1Crey>/Polm<tm1Crey> PMID:12932354
- Smad3 (SMAD family member 3): Smad3<tm1Xfw>/Smad3<tm1Xfw> PMID:10082515
- Stat6 (signal transducer and activator of transcription 6): Stat6<tm1Jni>/Stat6<tm1Jni> PMID:8602264
- Traf5 (TNF receptor-associated factor 5): Traf5<tm1Hna>/Traf5<tm1Hna> PMID:10449775

Further genes annotated to more specific terms (136):
Arhgdib Arhgef1 Arhgef6 Bank1 Bcl10 Bcl2 Bcl3 Bcl6 Birc3 Blnk Btla Bub1b Ccnd3 Cd19 Cd209d Cd300c2 Cd59a Cd6 Cd72 Cd74 Cd79a Cd79b Cd80 Cd81 Chrnb2
Clec4a2 Clec4d Cmah Dapp1 Dclre1c Dok1 Dok3 Dtx1 Dusp22 Elf4 Ercc1 Ets1 Fasl Fli1 Gabpb2 Gapt Gpr132 Hrh1 Id3 Igha Ikzf1 Ikzf3 Il2 Il5ra Irak4
Irf2 Irf4 Lgals9 Ly86 Ly96 Lyn Mag Magt1 Mark2 Mavs Mfng Mtor Myc Myd88 Ncoa3 Nfkb1 Nfkb2 Nfkbia Nfkbid Niban3 Nr4a1 Otud7b Parp14 Pawr Pdcd1
Peli1 Pgap3 Pik3ap1 Pik3cd Pik3r1 Pirb Pkn1 Plcg2 Plcl2 Pnp Pou2af1 Pparg Ppm1d Prkcb Prkcd Prkdc Ptpn22 Ptprc Ptprcap Rarres1 Rassf5 Rel Rela Relb Rhog
Rragc Rras2 S1pr2 Samsn1 Sema4d Sfn Sh3bp2 Skap2 Slpi Smad7 Spib Sppl2a Spta1 St6galnac2 Syk Tank Tent5c Terc Tirap Tlr4 Tlr7 Tlr9 Tnfrsf13b Tnfrsf13c Tnfrsf21
Tnip1 Traf6 Tyrobp Ube2n Unc93b1 Vav1 Vav2 Wipf1 Zeb1 Zfp574 Zfyve16
